GO term: vitamin transport
Species: Sus scrofa
Database: Gene Ontology annotations
Description: The directed movement of vitamins into, out of or within a cell, or between cells, by means of some agent such as a transporter or pore. A vitamin is one of a number of unrelated organic substances that occur in many foods in small amounts and that are necessary in trace amounts for the normal metabolic functioning of the body.
Identifier: GO:0051180
Parent terms: is a transport
Child terms with annotated genes: biotin transport (3); folic acid transport (3); thiamine transport (8); cobalamin transport (7); vitamin B6 transport (3); riboflavin transport (6); vitamin transmembrane transport (18); dehydroascorbic acid transport (11); vitamin A transport (1)
Aspect: biological process
Evidence codes: IBA biological aspect of ancestor; IEA electronic annotation

Genes annotated directly (1):
- AFM (afamin): involved in, IBA; IEA

Genes annotated directly: involved in, IEA (4):
- GC (GC vitamin D binding protein)
- SLC19A3 (solute carrier family 19 member 3)
- SLC19A2 (solute carrier family 19 member 2)
- SLC19A1 (solute carrier family 19 member 1)

Further genes annotated to more specific terms (39):
A0A900QS94, ABCC5, ABCD4, ABCG2A, CBLIF, CD320, LMBRD1, LOC100521743, LOC102168060, LRP2, RTBDN, SCARB1, SLC22A1, SLC22A14, SLC22A2, SLC23A1, SLC23A2, SLC25A19, SLC27A1, SLC2A1, SLC2A10, SLC2A11, SLC2A2, SLC2A3, SLC2A4,
SLC2A5, SLC2A7, SLC2A8, SLC2A9, SLC35F3, SLC44A4, SLC46A1, SLC49A4, SLC52A2, SLC52A3, SLC5A6, SLCO5A1, TCN1, TCN2
